# rno-miR-6332

Organism: Rattus norvegicus
Source: miRDB v6.0
Method: targets predicted by MirTarget, scored from 50 to 100; a score above 80 is most likely real

Predicted targets, score 80 to 90 (44):
Akr7a3, Slc27a1, Dpysl5, Sarm1, Dnd1, Bphl, Myrf, Tmem127, Cyp1a2, Acbd4, G3bp1, Bles03, Drd2, Isl2, 6430548M08Rikl, Kcnj4, Pygo2, Lypla2, Marchf9, Cpd, Cideb, Mlxipl, Arnt2, Fbxl22, Myo16,
Zmat2, Pla2g2d, Fxyd6, Rpgrip1l, Riox1, Slc49a3, Adamts7, Spns3, Rcor1, Dele1, Pecam1, Lrsam1, Tubb5, Ctnnd2, Zmym3, Fcer2, Mtnap1, Chad, Nsd1

Predicted targets, score 90 to 100 (8):
Camkv, Pole3, Pfn2, Prrt2, Fam229a, Gpr155, Hpca, Cdc42ep4
